neuron projection fasciculation (GO:0106030)
Rattus norvegicus, miEAA, GO Annotations indirect mature

microRNAs (1):
- rno-miR-93-5p
